Organism: Candida dubliniensis CD36
Source: Gene Ontology annotations
Aspect: biological process
Evidence codes: IEA electronic annotation

Genes annotated directly (1):
- CD36_16740 (uncharacterized protein): acts upstream of or within, IEA

Further genes annotated to more specific terms (14):
- CCS1 (copper chaperone)
- SOD3 (Sod3p)
- YHB1 (Yhb1p)
- CAT1 (catalase A)
- CD36_60860 (peroxiredoxin)
- CD36_86140 (peroxiredoxin)
- TRR1 (thioredoxin-disulfide reductase)
- CD36_86310 (peroxiredoxin)
- CD36_52470 (uncharacterized protein)
- GSH2 (glutathione synthase)
- PRX1 (thioredoxin peroxidase)
- CD36_70480 (fluoride transporter)
- YCF1 (ATP-binding cassette glutathione S-conjugate transporter)
- CD36_16990 (Zn(2+) transporter)

GO term: cellular detoxification
Any process carried out at the cellular level that reduces or removes the toxicity of a toxic substance. These may include transport of the toxic substance away from sensitive areas and to compartments or complexes whose purpose is sequestration of the toxic substance.
Identifier: GO:1990748
Parent terms: is a cellular process; is a detoxification; part of cellular response to toxic substance
Child terms with annotated genes: cellular detoxification of nitrogen compound (2); cellular oxidant detoxification (8); cellular detoxification of fluoride (1); cellular detoxification of metal ion (3)
